Organism: Mycobacterium tuberculosis H37Rv
Source: iModulonDB, dataset modulome
Method: independent component analysis of an RNA expression compendium
Expression variance explained: 0.27%

Member genes:
- Rv0841: transmembrane protein [Amino acid transport and metabolism]

iModulon: SG_10 iModulon
Function: Single Gene iModulon 10
Category: Single Gene
Overlap with the known regulon: precision 0%, recall 0%
